Transcription factor: FAR1 (AT4G15090)
Organism: Arabidopsis thaliana
Source: AGRIS AtRegNet

DAP-seq targets, PMID 27203113 (748):
AAE3, ABCB26, ABCB3, ABI5, ABS2, ACD2, ACR3, ACR8, ADS1, ADT4, ADT5, AGO3, AGP15, AHL19, AL4, ALC, ALDH3H1, ALE2, AN3, ANL2, ANT1, AOC4, ARC3, ARC5, ARF10,
ARF17, ARL1, ARLA1C, ARO4, ARP, AS1, ASG1, AT1G01180, AT1G01300, AT1G01310, AT1G01490, AT1G01570, AT1G02650, AT1G03730, AT1G04150, AT1G05291, AT1G05370, AT1G07870, AT1G07940, AT1G08240, AT1G08315, AT1G08940, AT1G09390, AT1G09730, AT1G09920,
AT1G10652, AT1G10720, AT1G10880, AT1G11700, AT1G11770, AT1G12380, AT1G13360, AT1G13380, AT1G13670, AT1G14040, AT1G14130, AT1G14430, AT1G14580, AT1G16750, AT1G17145, AT1G17620, AT1G19010, AT1G19210, AT1G19480, AT1G20030, AT1G21080, AT1G21520, AT1G21528, AT1G22600, AT1G24140,
AT1G25510, AT1G27100, AT1G27660, AT1G28070, AT1G28281, AT1G28390, AT1G31790, AT1G32190, AT1G32920, AT1G32928, AT1G34200, AT1G34580, AT1G35510, AT1G47610, AT1G48280, AT1G49450, AT1G49610, AT1G50660, AT1G51340, AT1G53290, AT1G55340, AT1G58220, AT1G59970, AT1G60010, AT1G61930,
AT1G62420, AT1G62520, AT1G62870, AT1G63220, AT1G63430, AT1G63470, AT1G63480, AT1G63660, AT1G63950, AT1G65070, AT1G65760, AT1G66900, AT1G67340, AT1G68400, AT1G68440, AT1G68620, AT1G70220, AT1G71070, AT1G71170, AT1G71180, AT1G71865, AT1G71970, AT1G72100, AT1G72200, AT1G73710,
AT1G74400, AT1G74929, AT1G75360, AT1G75960, AT1G76140, AT1G76220, AT1G76610, AT1G76740, AT1G77932, AT1G78040, AT1G78280, AT1G78400, AT1G78640, AT1G78790, AT1G79060, AT1G79300, AT1G79470, AT1G79510, AT1G79720, AT1G80450, AT2G01023, AT2G01240, AT2G03240, AT2G03690, AT2G08986,
AT2G15020, AT2G20635, AT2G22241, AT2G22790, AT2G23060, AT2G23700, AT2G25610, AT2G25870, AT2G26520, AT2G27260, AT2G27580, AT2G29970, AT2G30032, AT2G30550, AT2G30820, AT2G31080, AT2G32220, AT2G32970, AT2G33430, AT2G33509, AT2G35200, AT2G35637, AT2G35658, AT2G35945, AT2G36210,
AT2G36220, AT2G36670, AT2G37035, AT2G37110, AT2G37750, AT2G37980, AT2G38680, AT2G39805, AT2G40081, AT2G40116, AT2G40240, AT2G40820, AT2G41890, AT2G41990, AT2G44020, AT2G44360, AT2G44870, AT2G45040, AT2G45161, AT2G45590, AT2G45720, AT2G45750, AT2G45820, AT2G45850, AT2G46060,
AT2G46535, AT3G01516, AT3G02500, AT3G02840, AT3G02910, AT3G03070, AT3G03140, AT3G03150, AT3G03456, AT3G04170, AT3G06280, AT3G06410, AT3G06470, AT3G06520, AT3G06670, AT3G07120, AT3G07195, AT3G07350, AT3G07760, AT3G08960, AT3G09620, AT3G10720, AT3G12320, AT3G12835, AT3G12860,
AT3G13226, AT3G13403, AT3G13700, AT3G14067, AT3G14960, AT3G15040, AT3G18170, AT3G18230, AT3G18560, AT3G18950, AT3G19340, AT3G19540, AT3G21140, AT3G24518, AT3G25950, AT3G26130, AT3G26440, AT3G26720, AT3G27050, AT3G27270, AT3G27800, AT3G28200, AT3G28850, AT3G28880, AT3G33055,
AT3G33058, AT3G41761, AT3G43670, AT3G43930, AT3G45900, AT3G47040, AT3G47830, AT3G48980, AT3G49190, AT3G49200, AT3G49210, AT3G49220, AT3G49720, AT3G49950, AT3G50350, AT3G50420, AT3G51290, AT3G51930, AT3G51950, AT3G52605, AT3G52710, AT3G52870, AT3G53400, AT3G53402, AT3G54000,
AT3G54450, AT3G54510, AT3G56010, AT3G56030, AT3G56360, AT3G57930, AT3G60260, AT3G60340, AT3G60930, AT3G61260, AT3G61820, AT3G61827, AT3G62810, AT3G63450, AT4G00530, AT4G00752, AT4G01090, AT4G01290, AT4G01810, AT4G03340, AT4G03600, AT4G05150, AT4G06700, AT4G08949, AT4G09630,
AT4G09965, AT4G11350, AT4G12290, AT4G12450, AT4G14090, AT4G16670, AT4G17453, AT4G17670, AT4G17680, AT4G18570, AT4G18950, AT4G20880, AT4G21437, AT4G23030, AT4G23490, AT4G24805, AT4G29370, AT4G30350, AT4G30780, AT4G31890, AT4G32020, AT4G32290, AT4G32340, AT4G32440, AT4G32530,
AT4G32915, AT4G33080, AT4G33170, AT4G35380, AT4G36010, AT4G36180, AT4G37100, AT4G37895, AT4G38660, AT4G38670, AT4G38700, AT4G39550, AT4G39830, AT5G02025, AT5G02430, AT5G02460, AT5G02730, AT5G03510, AT5G04310, AT5G04520, AT5G04970, AT5G06360, AT5G06700, AT5G07030, AT5G10040,
AT5G10750, AT5G11770, AT5G12010, AT5G12420, AT5G12450, AT5G13100, AT5G13260, AT5G13720, AT5G13760, AT5G14900, AT5G14990, AT5G15340, AT5G16420, AT5G16520, AT5G17350, AT5G19290, AT5G19480, AT5G21050, AT5G23280, AT5G23850, AT5G23930, AT5G24130, AT5G25330, AT5G25475, AT5G25590,
AT5G26790, AT5G26848, AT5G26960, AT5G27920, AT5G32470, AT5G35760, AT5G38060, AT5G38220, AT5G38710, AT5G41460, AT5G41920, AT5G41940, AT5G42440, AT5G42880, AT5G42950, AT5G43930, AT5G44080, AT5G44283, AT5G44350, AT5G44520, AT5G45700, AT5G46170, AT5G48335, AT5G48465, AT5G48500,
AT5G48730, AT5G48760, AT5G49350, AT5G50450, AT5G50900, AT5G51150, AT5G52030, AT5G53570, AT5G55040, AT5G55560, AT5G55893, AT5G56240, AT5G56369, AT5G56880, AT5G58720, AT5G60050, AT5G60680, AT5G61997, AT5G62130, AT5G62560, AT5G62865, AT5G63620, AT5G64250, AT5G65120, AT5G65205,
AT5G65290, ATG13, ATL9, AtMT4a, ATTPPA, AUF1, AUF2, AUL1, AXS1, BAM1, BAM7, BBX31, BCAT3, BGLU16, BGLU17, bHLH11, BLOS1, BOA, BPEp, BRD4, BRG2, BRI1, BT4, BUD2, BZIP17,
BZIP28, BZIP49, CAC3, CAF1a, CAF1b, CAX2, CCMH, CCR1, CCR2, CDS5, CGLD27, CHAT, CIP8, CIPK9, COL4, COL5, COP1, CRF3, CRF6, CRF8, CSLD5, CSY2, CYCD3;3, CYP84A4, CYP86C3,
CYP89A9, DBE1, DIC2, DIC3, DND1, DPA4, DRM3, EDA12, EDA40, EDA6, EDA9, EDE1, EDL3, EMB2756, EMB3012, EMB3135, EMF1, ENODL2, ERF13, ERF4, ERF5, ERF8, ERF9, ESC, EULS3,
EXL5, EXO, EXP3, FAH1, FAR1, FER1, FHY1, FHY3, FLA1, FLA17, FP3, FRB1, FRO3, FRS8, FTM1, G1, GAD3, GAE4, GAI, GBF4, GCL2, GEM, GH9B7, GH9B8, GID1B,
GL22, GLP10, GLP4, GLP5, GPAT6, GPX8, GRF6, GRF8, GT18, GTE3, HA1, HA2, HAI1, HAM2, HAT2, HB-2, HB27, HB32, HB34, HCF152, HCF243, HK5, HLS1, HOS3-1, HR1,
HSD3, HWI1, HWS, IAA12, IAA13, IAR1, ICR1, INT1, IPT5, IPT7, IQD22, IRX15-L, JAZ3, KCR2, KEA4, KIWI, LAX1, LBA1, LBD18, LGT8, LIG1, LINC4, LOX6, LRP1, LSU3,
MAKR3, MAP65-7, MAPKKK16, MAPKKK18, MC1, MC2, MCM3, MED19A, MEE62, MIR399b, MIZ1, MKK4, MLO8, MMP, MNP, MOR1, MYB47, MYB77, MYBC1, MYBR1, NAC048, NAC062, NAC089, NADK2, NF-YA6,
NF-YB13, NF-YB2, NFXL2, NHO1, NIC2, NPX1, NRT2.4, NRT2.7, NTRC, NUDT21, NUDX14, OFP14, OFP15, OHP2, p24delta5, PAB6, PAHX, PAO1, PAP9, PAR1, PAS2, PD1, PDF1.4, PDF2, PDLP6,
PEI1, PEX7, PFS2, PG1, PGSIP4, PGSIP5, PHI-1, PHR1, PIA1, PIP5K1, PIRL2, PIRL3, PLA-I{beta]2, PLA-I{gamma}1, PLP9, PLS, PMEPCRF, PMR6, PP2A-3, PP2A-4, PPD6, PR4, PRA1.B1, PRA1.B3, PRA7,
PRA8, PRR5, PTF1, PUB39, PUP4, PUX3, PUX4, PYE, PYL1, PYL5, PYR1, QKY, QWRF6, RABH1c, RABH1d, RAS1, RCF3, RD19, RD21B, REF6, REP, RGA1, RGL1, RGL2, RGL3,
RHL41, RIP3, ROD1, RPS17, RR10, RTFL7, RTFL8, RUP1, RUP2, SAMC1, SAUR15, SCL13, SCL8, scpl50, SEC15B, SEP2, SFC, SHL1, SIB1, SIB2, SIR, SKdZeta, SLY2, SMT2, SPDS1,
SPHK1, SPHK2, SPPL4, SPT, SRC2, SSP4b, STN1, SUVR2, SWEET11, SWI1, SYP52, TAPX, TBL1, TBL10, TBL11, TCP11, TCP3, TEL1, TET8, TGA1, TH9, TIC, Tic20-II, TIM, TLP1,
TOE3, TPS7, TUA4, U3B, UBC6, UGT76C1, UGT76C2, UGT89B1, UNE1, UNE2, VAMP714, VIM1, WAVH1, WAVH2, WRI1, WRKY22, WRKY28, WRKY69, XLG2, XLG3, XRCC2, XT1, YLS8
